# Tmpo (thymopoietin)

Organism: Mus musculus
Source: TransmiR v3, ChIP-seq

Level 1: binding at a predicted promoter (2):
mmu-mir-101c mmu-mir-6236
